Gene list: UBE2G2
Species: Homo sapiens
Database: Harmonizome dataset Pathway Commons Protein-Protein Interactions
Description: ubiquitin-conjugating enzyme E2G 2. The modification of proteins with ubiquitin is an important cellular mechanism for targeting abnormal or short-lived proteins for degradation. Ubiquitination involves at least three classes of enzymes: ubiquitin-activating enzymes, or E1s, ubiquitin-conjugating enzymes, or E2s, and ubiquitin-protein ligases, or E3s. This gene encodes a member of the E2 ubiquitin-conjugating enzyme family. The encoded protein shares 100% sequence identity with the mouse counterpart. This gene is ubiquitously expressed, with high expression seen in adult muscle. Three alternatively spliced transcript variants encoding distinct isoforms have been found for this gene. [provided by RefSeq, Jan 2011] (NCBI Entrez Gene Database, 7327)
Link: http://www.ncbi.nlm.nih.gov/gene/7327
Set type: interacting protein
Association: protein-protein associations from low-throughput or high-throughput protein-protein interaction data
Measurement: association by data aggregation

Genes (58):
- RNF111 (ring finger protein 111)
- E2F1 (E2F transcription factor 1)
- TRIM43 (tripartite motif containing 43)
- MDM2 (MDM2 proto-oncogene)
- MGRN1 (mahogunin ring finger 1)
- MYC (MYC proto-oncogene, bHLH transcription factor)
- HERPUD1 (homocysteine inducible ER protein with ubiquitin like domain 1)
- WWP2 (WW domain containing E3 ubiquitin protein ligase 2)
- SEM1 (SEM1 26S proteasome subunit)
- TRIM9 (tripartite motif containing 9)
- ECPAS (Ecm29 proteasome adaptor and scaffold)
- UBE2J2 (ubiquitin conjugating enzyme E2 J2)
- UBE3C (ubiquitin protein ligase E3C)
- RNF5 (ring finger protein 5)
- RNF146 (ring finger protein 146)
- ITCH (itchy E3 ubiquitin protein ligase)
- TAF1 (TATA-box binding protein associated factor 1)
- MALT1 (MALT1 paracaspase)
- CPOX (coproporphyrinogen oxidase)
- UBE3B (ubiquitin protein ligase E3B)
- TRIM3 (tripartite motif containing 3)
- BAG3 (BAG cochaperone 3)
- ALG11 (ALG11 alpha-1,2-mannosyltransferase)
- RNF168 (ring finger protein 168)
- MAX (MYC associated transcriptional regulator X)
- PRKN (parkin RBR E3 ubiquitin protein ligase)
- UBC (ubiquitin C)
- HBS1L (HBS1 like translational GTPase)
- FARP2 (FERM, ARH/RhoGEF and pleckstrin domain protein 2)
- MLLT6 (MLLT6, PHD finger containing)
- VAMP8 (vesicle associated membrane protein 8)
- RNF157 (ring finger protein 157)
- UBL4A (ubiquitin like 4A)
- RNF139 (ring finger protein 139)
- BIRC8 (baculoviral IAP repeat containing 8)
- CORO1A (coronin 1A)
- CBL (Cbl proto-oncogene)
- NDUFS4 (NADH:ubiquinone oxidoreductase subunit S4)
- SMURF2 (SMAD specific E3 ubiquitin protein ligase 2)
- SMURF1 (SMAD specific E3 ubiquitin protein ligase 1)
- RBX1 (ring-box 1)
- KDM2A (lysine demethylase 2A)
- POLR3F (RNA polymerase III subunit F)
- ARL14 (ARF like GTPase 14)
- CUL9 (cullin 9)
- WWP1 (WW domain containing E3 ubiquitin protein ligase 1)
- RFFL (ring finger and FYVE like domain containing E3 ubiquitin protein ligase)
- AMFR (autocrine motility factor receptor)
- CNNM3 (cyclin and CBS domain divalent metal cation transport mediator 3)
- RNF26 (ring finger protein 26)
- USP15 (ubiquitin specific peptidase 15)
- ZNRF4 (zinc and ring finger 4)
- EGFR (epidermal growth factor receptor)
- AUP1 (AUP1 lipid droplet regulating VLDL assembly factor)
- TMEM45B (transmembrane protein 45B)
- UBA6 (ubiquitin like modifier activating enzyme 6)
- UBE3A (ubiquitin protein ligase E3A)
- UBA1 (ubiquitin like modifier activating enzyme 1)
